# perinuclear endoplasmic reticulum lumen

Organism: Sus scrofa
Source: Gene Ontology annotations
Aspect: cellular component
Evidence codes: IEA electronic annotation; ISS sequence or structural similarity

The volume enclosed by the membranes of the perinuclear endoplasmic reticulum.

Genes annotated directly (1):
- CLU (clusterin): located in, IEA; ISS

Identifier: GO:0099020
Parent terms: is a endoplasmic reticulum lumen; part of perinuclear endoplasmic reticulum
